Weak voice
Homo sapiens, Human Phenotype Ontology gene annotations

Reduced intensity (volume) of speech.

Identifier: HP:0001621
Synonyms: Quiet voice; Soft voice
Parent terms: is a Abnormality of the voice

Genes with this phenotype in their diseases (34):
- FTL (ferritin light chain): Neuroferritinopathy (ORPHA:157846, occasional)
- PODXL (podocalyxin like): Atypical juvenile parkinsonism (ORPHA:391411, frequent)
- SYT2 (synaptotagmin 2): myasthenic syndrome, congenital, 7B, presynaptic, autosomal recessive (OMIM:619461, 3/7)
- HSPG2 (heparan sulfate proteoglycan 2): Schwartz-Jampel syndrome type 1 (OMIM:255800); Schwartz-Jampel syndrome (ORPHA:800, frequent)
- ATXN2 (ataxin 2): late-onset Parkinson disease (OMIM:168600)
- DST (dystonin): congenital myopathy 29 (OMIM:621510, 2/2)
- NR4A2 (nuclear receptor subfamily 4 group A member 2): late-onset Parkinson disease (OMIM:168600)
- DCTN1 (dynactin subunit 1): Perry syndrome (OMIM:168605)
- SYNJ1 (synaptojanin 1): Atypical juvenile parkinsonism (ORPHA:391411, frequent); early-onset Parkinson disease 20 (OMIM:615530, 1/2)
- MAPT (microtubule associated protein tau): Progressive supranuclear palsy-pure akinesia with gait freezing syndrome (ORPHA:240094, frequent); late-onset Parkinson disease (OMIM:168600)
- TONSL (tonsoku like, DNA repair protein): SPONASTRIME dysplasia (ORPHA:93357, occasional)
- MT-TT (mitochondrially encoded tRNA threonine): late-onset Parkinson disease (OMIM:168600)
- SLC52A3 (solute carrier family 52 member 3): Brown-Vialetto-van Laere syndrome 1 (OMIM:211530)
- AOPEP (aminopeptidase O (putative)): dystonia 31 (OMIM:619565, 3/5)
- RRM1 (ribonucleotide reductase catalytic subunit M1): Autosomal recessive progressive external ophthalmoplegia (ORPHA:254886, occasional)
- LZTR1 (leucine zipper like post translational regulator 1): Full schwannomatosis (ORPHA:93921, very rare)
- DNAJC6 (DnaJ heat shock protein family (Hsp40) member C6): Atypical juvenile parkinsonism (ORPHA:391411, frequent)
- MATR3 (matrin 3): Vocal cord and pharyngeal distal myopathy (ORPHA:600, frequent)
- GBA1 (glucosylceramidase beta 1): late-onset Parkinson disease (OMIM:168600)
- GARS1 (glycyl-tRNA synthetase 1): spinal muscular atrophy, infantile, James type (OMIM:619042, 1/1)
- FHL1 (four and a half LIM domains 1): Uruguay faciocardiomusculoskeletal syndrome (OMIM:300280, 3/3)
- ATXN8OS (ATXN8 opposite strand lncRNA): late-onset Parkinson disease (OMIM:168600)
- SNCAIP (synuclein alpha interacting protein): late-onset Parkinson disease (OMIM:168600)
- TRIM37 (tripartite motif containing 37): mulibrey nanism (OMIM:253250, 36/42)
- SMARCB1 (SWI/SNF related BAF chromatin remodeling complex subunit B1): Full schwannomatosis (ORPHA:93921, very rare)
- TK2 (thymidine kinase 2): Autosomal recessive progressive external ophthalmoplegia (ORPHA:254886, occasional)
- TBP (TATA-box binding protein): late-onset Parkinson disease (OMIM:168600)
- ADH1C (alcohol dehydrogenase 1C (class I), gamma polypeptide): late-onset Parkinson disease (OMIM:168600)
- NF2 (NF2, moesin-ezrin-radixin like (MERLIN) tumor suppressor): Full schwannomatosis (ORPHA:93921, very rare)
- TOP3A (DNA topoisomerase III alpha): Autosomal recessive progressive external ophthalmoplegia (ORPHA:254886, occasional)
- COQ6 (coenzyme Q6, monooxygenase): Full schwannomatosis (ORPHA:93921, very rare)
- POLG (DNA polymerase gamma, catalytic subunit): Autosomal recessive progressive external ophthalmoplegia (ORPHA:254886, occasional)
- ATP6AP2 (ATPase H+ transporting accessory protein 2): X-linked intellectual disability, Hedera type (ORPHA:93952, occasional)
- ATXN3 (ataxin 3): late-onset Parkinson disease (OMIM:168600)
